Organism: Homo sapiens
Source: Harmonizome dataset Sanger Dependency Map Cancer Cell Line Proteomics
Set type: cell line
Association: gene-cell line associations by differential expression of genes across cell lines
Measurement: protein expression by mass spectrometry

Higher abundance (99):
ABI1 ACAT1 ACSS1 ADA AGPAT5 AKR1A1 AKR1E2 APEH APPL1 ARR3 ARRB1 BCL2 BRAP CCS CDKN2AIP CHMP6 CNST CPNE1 CPT1A CREG1 CRYBG1 CUEDC2 DCPS DDAH2 DIAPH1
DLAT DPP3 EMC6 EPS15 ETV6 FAH FAM76B FKBP5 FZD6 GCDH GEMIN4 GPD1L GPR45 GPX1 INTS7 KANK1 KIDINS220 LOC100507393 LOC102723922 LRCH4 LTA4H LYN LYPLA1 MAPK14 MAX
MBLAC2 MED21 MEMO1 MYO18A NADSYN1 NECTIN3 NFKB1 NHP2 NIT2 NOP10 NUDT3 PAFAH1B2 PDK1 PGM2 PITPNM1 PLD2 PM20D2 PPIP5K2 PRIM2 PSTPIP2 PTPRN2 RCHY1 RPIA RUFY1 SERPINB1
SETD3 SH3BGRL3 SH3GLB1 SNX9 SSB STRN SYNGR1 TADA3 TAF13 TAOK3 TBC1D5 TCERG1 TFAP4 TGM3 THYN1 TRIM26 TRIM65 TRNT1 TSLIG3B TTLL12 VASP VPS26B WRNIP1 ZNF292

Lower abundance (98):
AAMP, ACAD9, ACOX1, ADAM15, ADAM17, AGBL5, AGPS, AKT1S1, ALDH3A2, ANXA2, APPL2, ATP6AP2, C18orf63, CDKL5, CDS1, CHD7, CHTF18, CLPTM1, CMC1, CNNM4, CSNK1A1, CTTN, DDHD2, DDX5, DHRS1,
ECSIT, EDEM3, EEFSEC, EHBP1, EMC10, EMC7, ERGIC3, FKBP8, FUCA2, GATM, GOLM1, GRSF1, HNRNPA3, INCENP, JADE3, KIF16B, KLHL40, KPNA2, LARP4, LMNA, LOC101928572, LRIF1, LRRC59, LYRM2, METAP2,
MGAT1, MIPEP, MLKL, MORF4L2, MTX2, NUB1, OR8B8, PACSIN3, PALS1, PATL1, PHGDH, PLEC, PRADC1, PTBP2, PUM3, RAD54L, RHOC, RHOT2, RMDN3, RNF149, RNF185, RPL27, RSL24D1, S100A11, SBNO1,
SDAD1, SEMA4B, SERPINH1, SHC1, SLC25A5, SLC27A4, SMAP1, SMC5, SMIM20, SMIM8, SRGAP1, STX12, SUN1, SUPT20HL1, TDP2, TIMMDC1, TOR1AIP2, TST, UBE2T, YME1L1, ZC3H7B, ZFAND2B, ZMAT2

Gene list: ME-1
cell line derived from Acute Myeloid Leukemia Tumour (Cell Model Passports, SIDM00338)
Link: https://cellmodelpassports.sanger.ac.uk/passports/SIDM00338
